Organism: Homo sapiens
Source: DSigDB
Evidence: approved drug, ChEMBL activity

Targets (2):
- MTOR (mechanistic target of rapamycin kinase): Potency 11668.1 nM
- ATAD5 (ATPase family AAA domain containing 5): Potency 23099.9 nM

Compound: doxazosin
